Phenotype: small lower incisors
Species: Mus musculus
Database: Mouse Genome Informatics, Mammalian Phenotype annotations of single-gene genotypes
Description: reduced size of the lower set of long teeth that are the most anterior and prominent in the jaw
Identifier: MP:0030080
Synonyms: decreased lower incisor size; decreased mandibular incisor size; reduced lower incisor size; reduced mandibular incisor size; small mandibular incisors
Parent terms: is a small incisors; is a abnormal lower incisor morphology
Child terms with annotated genes: short lower incisors (6)

Genes whose perturbation gives this phenotype (7):
- Lrp6 (low density lipoprotein receptor-related protein 6): Lrp6<Cd>/Lrp6<Cd> PMID:5893447
- Irx1 (Iroquois homeobox 1): Irx1<tm1(KOMP)Vlcg>/Irx1<tm1(KOMP)Vlcg> PMID:28746823
- Gja1 (gap junction protein, alpha 1): Gja1<tm1Kdr>/Gja1<tm1Kdr> PMID:11076975
- It (irregular teeth): It/It<+>
- Grem2 (gremlin 2, DAN family BMP antagonist): Grem2<tm1Lex>/Grem2<tm1Lex> PMID:24686385
- Lmna (lamin A): Lmna<tm1.1Otin>/Lmna<tm1.1Otin> PMID:22030750
- Gata3 (GATA binding protein 3): Gata3<tm1Gsv>/Gata3<tm1Gsv> PMID:34383890

Further genes annotated to more specific terms (4):
- Ostm1 (osteopetrosis associated transmembrane protein 1)
- Amelx (amelogenin, X-linked)
- Mmp14 (matrix metallopeptidase 14 (membrane-inserted))
- Dlx5 (distal-less homeobox 5)
